protein histidyl modification to diphthamide
Candida dubliniensis CD36, Gene Ontology annotations

The modification of peptidyl-histidine to 2'-(3-carboxamido-3-(trimethylammonio)propyl)-L-histidine, known as diphthamide, found in translation elongation factor EF-2. The process occurs in eukaryotes and archaea but not eubacteria.

Identifier: GO:0017183
Synonyms: peptidyl-diphthamide anabolism from peptidyl-histidine; peptidyl-diphthamide biosynthetic process from peptidyl-histidine; peptidyl-diphthamide formation from peptidyl-histidine; peptidyl-diphthamide synthesis from peptidyl-histidine
Parent terms: is a protein modification process
Aspect: biological process
Evidence codes: IEA electronic annotation

Genes annotated directly (3):
- CD36_40550 (uncharacterized protein): acts upstream of or within, IEA
- CD36_40740 (uncharacterized protein): acts upstream of or within, IEA
- CD36_53390 (uncharacterized protein): acts upstream of or within, IEA
